bile acid binding (GO:0032052)
Homo sapiens, miEAA, GO Annotations indirect mature

microRNAs (29):
hsa-miR-1-5p hsa-miR-100-3p hsa-miR-10a-5p hsa-miR-1229-3p hsa-miR-1256 hsa-miR-127-5p hsa-miR-143-3p hsa-miR-155-5p hsa-miR-17-5p hsa-miR-192-3p hsa-miR-193a-3p hsa-miR-193b-3p hsa-miR-3928-5p hsa-miR-4720-5p hsa-miR-4756-3p hsa-miR-4770 hsa-miR-4799-3p hsa-miR-485-3p hsa-miR-539-3p hsa-miR-5588-5p hsa-miR-6088 hsa-miR-6792-5p hsa-miR-6793-3p hsa-miR-6806-3p hsa-miR-7108-3p
hsa-miR-892b hsa-miR-92a-3p hsa-miR-93-5p hsa-miR-98-5p
